microRNA set: GO0016567 protein ubiquitination
Species: Homo sapiens
Database: miEAA, miRWalk GO mature

microRNAs (176):
hsa-let-7a-3p, hsa-let-7a-5p, hsa-let-7b, hsa-let-7b-5p, hsa-let-7c-5p, hsa-let-7d-5p, hsa-let-7e-5p, hsa-let-7g-5p, hsa-let-7i-5p, hsa-miR-1-3p, hsa-miR-100-5p, hsa-miR-101-3p, hsa-miR-103a-3p, hsa-miR-106a-5p, hsa-miR-106b-5p, hsa-miR-107, hsa-miR-10a-5p, hsa-miR-10b-5p, hsa-miR-1180-3p, hsa-miR-122-5p, hsa-miR-1226-3p, hsa-miR-1229-3p, hsa-miR-124-3p, hsa-miR-125a-5p, hsa-miR-125b-5p,
hsa-miR-1260b, hsa-miR-128-3p, hsa-miR-1296-5p, hsa-miR-1301-3p, hsa-miR-130b-3p, hsa-miR-132-3p, hsa-miR-138-5p, hsa-miR-140-3p, hsa-miR-141-3p, hsa-miR-142-3p, hsa-miR-143-3p, hsa-miR-145-5p, hsa-miR-146a-5p, hsa-miR-146b-5p, hsa-miR-148a-3p, hsa-miR-148b-3p, hsa-miR-149-3p, hsa-miR-149-5p, hsa-miR-151a-3p, hsa-miR-151a-5p, hsa-miR-155-5p, hsa-miR-15a-5p, hsa-miR-15b-5p, hsa-miR-16-5p, hsa-miR-17-3p,
hsa-miR-17-5p, hsa-miR-181a-5p, hsa-miR-181b-5p, hsa-miR-181c-5p, hsa-miR-182-5p, hsa-miR-183-5p, hsa-miR-185-5p, hsa-miR-186-5p, hsa-miR-188-5p, hsa-miR-18a-3p, hsa-miR-18a-5p, hsa-miR-18b-5p, hsa-miR-192-5p, hsa-miR-193b-3p, hsa-miR-194-5p, hsa-miR-195-5p, hsa-miR-196a-5p, hsa-miR-196b-5p, hsa-miR-197-3p, hsa-miR-199a-5p, hsa-miR-19a-3p, hsa-miR-19b-3p, hsa-miR-200a-3p, hsa-miR-200b-3p, hsa-miR-200c-3p,
hsa-miR-203a-3p, hsa-miR-204-5p, hsa-miR-20a-5p, hsa-miR-20b-5p, hsa-miR-21-5p, hsa-miR-210-3p, hsa-miR-212-3p, hsa-miR-215-5p, hsa-miR-216a-5p, hsa-miR-217-5p, hsa-miR-218-5p, hsa-miR-221-3p, hsa-miR-222-3p, hsa-miR-223-3p, hsa-miR-23b-3p, hsa-miR-24-3p, hsa-miR-25-3p, hsa-miR-26a-5p, hsa-miR-26b-5p, hsa-miR-27a-3p, hsa-miR-27b-3p, hsa-miR-28-5p, hsa-miR-296-3p, hsa-miR-29c-3p, hsa-miR-302a-3p,
hsa-miR-302b-3p, hsa-miR-302c-3p, hsa-miR-302d-3p, hsa-miR-30a-5p, hsa-miR-30b-5p, hsa-miR-30c-5p, hsa-miR-31-5p, hsa-miR-32-5p, hsa-miR-320a-3p, hsa-miR-320b, hsa-miR-324-3p, hsa-miR-324-5p, hsa-miR-326, hsa-miR-328-3p, hsa-miR-330-5p, hsa-miR-331-3p, hsa-miR-335-5p, hsa-miR-339-5p, hsa-miR-33a-5p, hsa-miR-340-5p, hsa-miR-346, hsa-miR-34a-5p, hsa-miR-361-3p, hsa-miR-361-5p, hsa-miR-365a-3p,
hsa-miR-373-3p, hsa-miR-375-3p, hsa-miR-378a-3p, hsa-miR-3929, hsa-miR-421, hsa-miR-423-3p, hsa-miR-423-5p, hsa-miR-424-5p, hsa-miR-425-3p, hsa-miR-425-5p, hsa-miR-429, hsa-miR-4326, hsa-miR-449a, hsa-miR-449b-5p, hsa-miR-450a-5p, hsa-miR-451a, hsa-miR-455-3p, hsa-miR-455-5p, hsa-miR-484, hsa-miR-500a-3p, hsa-miR-503-5p, hsa-miR-504-5p, hsa-miR-505-3p, hsa-miR-505-5p, hsa-miR-532-3p,
hsa-miR-574-3p, hsa-miR-590-3p, hsa-miR-605-5p, hsa-miR-615-3p, hsa-miR-671-5p, hsa-miR-7-5p, hsa-miR-744-5p, hsa-miR-760, hsa-miR-769-5p, hsa-miR-874-3p, hsa-miR-877-3p, hsa-miR-877-5p, hsa-miR-9-5p, hsa-miR-92a-1-5p, hsa-miR-92a-3p, hsa-miR-92b-3p, hsa-miR-93-3p, hsa-miR-93-5p, hsa-miR-935, hsa-miR-937-3p, hsa-miR-941, hsa-miR-96-5p, hsa-miR-98-5p, hsa-miR-99a-5p, hsa-miR-99b-3p,
hsa-miR-99b-5p
